Organism: Homo sapiens
Source: Harmonizome dataset HMDB Metabolites of Enzymes
Set type: metabolite
Association: protein-metabolite associations by manual literature curation
Measurement: association by literature curation

Genes (80):
ACAP1 ASAP1 ATP10A ATP10B ATP10D ATP11A ATP11B ATP11C ATP8A1 ATP8A2 ATP8B1 ATP8B2 ATP8B3 ATP8B4 ATP9A CAVIN2 INPP5D INPPL1 PIGA PIGB PIGC PIGF PIGG PIGH PIGL
PIGM PIGN PIGO PIGQ PIGS PIGT PIGU PIGV PIGW PIGX PIGY PIGZ PIK3C3 PIK3CA PIK3CB PIK3CD PIK3CG PIP4P1 PIP4P2 PISD PITPNA PITPNB PITPNC1 PITPNM1 PITPNM2
PITPNM3 PLA1A PLCB1 PLCB2 PLCB3 PLCB4 PLCD1 PLCD3 PLCD4 PLCE1 PLCG1 PLCG2 PLCH1 PLCH2 PLCXD1 PLCXD2 PLCXD3 PLCZ1 PLEKHA8 PLSCR1 PLSCR2 PLSCR3 PLSCR4 PLSCR5 PLTP
PREX1 PTDSS1 PTDSS2 PTEN TPTE2

Set: PIP(20:1(11Z)/18:1(11Z))
Link: http://www.hmdb.ca/metabolites/HMDB09999
